Organism: Aspergillus nidulans FGSC A4
Source: Gene Ontology annotations
Aspect: biological process
Evidence codes: IBA biological aspect of ancestor; IEA electronic annotation

Genes annotated directly (2):
- ANIA_03116: involved in, IBA
- ANIA_06558: involved in, IBA; IEA

Genes annotated directly: involved in, IEA (11):
- ANIA_06575
- ANIA_02415
- ANIA_10316
- ANIA_02235
- ANIA_00192
- ANIA_02135
- ANIA_09125
- ANIA_04861
- ANIA_00752
- ANIA_00407 (uncharacterized protein)
- ANIA_01447

Further genes annotated to more specific terms (9):
ANIA_00321 ANIA_02747 ANIA_03166 ANIA_04219 ANIA_04949 ANIA_05345 ANIA_07342 ANIA_07997 ANIA_11183

GO term: transcription by RNA polymerase III
The synthesis of RNA from a DNA template by RNA polymerase III, originating at an RNAP III promoter.
Identifier: GO:0006383
Synonyms: transcription from Pol III promoter; transcription from RNA polymerase III promoter
Parent terms: is a DNA-templated transcription
Child terms with annotated genes: transcription initiation at RNA polymerase III promoter (13); termination of RNA polymerase III transcription (8); 5S class rRNA transcription by RNA polymerase III (3); snRNA transcription by RNA polymerase III (1); tRNA transcription by RNA polymerase III (10)
